# NKX12

Organism: Homo sapiens
Source: ChEA3, GTEx co-expression library
Content: the 300 genes whose expression follows the factor's most closely across GTEx samples

Co-expressed genes (300):
KCTD1, GJB6, ARHGAP32, DLK2, YWHAZ, DSG3, A2ML1, PAK6, CDS1, PPL, RNF225, KLK10, RAET1E, SCEL, GRHL3, RGS12, ARHGEF4, ABTB3, LRATD1, VSIG10L, RLIG1, LINC00958, TACSTD2, CRYBG2, SOX21-AS1,
SULT2B1, CLCA2, BAIAP2, TMPRSS11F, C6orf132, TMEM40, SPRR1A, NMU, GJB2, SPINK5, PGLYRP3, GPR87, GLTP, IVL, ZNF185, DSG1-AS1, MAL2, RAET1L, BCL11A, FGFBP1, SOX15, GIPC1, RELCH, KLK13, SERPINB3,
GRHL1, RASAL1, SPRR1B, LYPD3, FABP5, TRIM16, EVPL, CELSR2, ENDOU, NECTIN1, SRD5A1, LINC02178, SERPINB13, TMPRSS11E, KLK8, EPHA1, USH1G, LNX1, TGM1, OTOP3, SACK1H, CSTA, DSC2, TMEM79, ZDHHC13,
EPGN, SLC27A4, EVPLL, CNFN, RAB11A, GJB5, SERPINB2, TTC9, MUC21, TTC22, CYSRT1, LAD1, NDFIP2, SPRR3, RAB25, RHBDL2, NCCRP1, TPRXL, KRT5, N4BP3, TTLL12, NIPAL1, CRACDL, HES2, GBP6,
PKP3, TMPRSS11D, LINC01269, TECR, CRYBG1, SFN, S100A14, MINK1, AP1S1, PTK6, EPS8L1, FAM135A, IPPK, LY6D, MALL, S100A16, MAB21L4, P2RY1, KRT78, PPP2R2C, SGPP2, KRT13, CERS3, PLD2, SACK1A,
EDAR, RAPGEFL1, CDCP1, BCL11B, ANXA1, TPRG1, RAB27B, IGSF3, ZBTB7A, CAPNS2, RAB10, ABI1, AQP3, IL1RN, KLK11, SUSD4, BARX2, ADH7, PRSS27, KRT4, NGEF, IQANK1, WIPF2, HRAS, ESPL1,
LRP11, RAB38, DYNLL1, S100A2, PROM2, RNF222, TGM3, SOX21, TMPRSS11B, ALDH3B2, ECM1, ENSA, FALEC, CLTB, KRT6A, EPHX3, SERPINB5, SACK1C, TMPRSS11A, CCDC120, SPINK7, KLF5, ADORA2B, EHF, RNF223,
C15orf62, ELMOD1, ZNF750, CBR3, TMPRSS11GP, MTMR1, IL18, PLEKHN1, UGT1A7, MREG, WDR47, BTBD10, TRIM29, SMAGP, GPR78, KLK12, LYNX1, RASSF10, CCDC6, FSTL4, FGFR3, C1orf116, SH2D5, SELENOI, CAMKV,
CRCT1, RPRML, SPRR2A, CARD14, BNIPL, SHROOM2, EMP1, LINC00330, SQLE, NPAS2, RABGGTA, NECTIN4, CRABP2, FABP12, GNA15, MBOAT2, WFDC21P, HTR6, VPS4B, NCDN, FAABTP, PRMT8, PPP2R2A, RHOV, CKMT1A,
RIN1, JUP, SDR16C5, CALML3, ESRP1, ARF3, EPHB6, CRNN, BMAL2, TMEM184A, MAB21L3, SLC32A1, RHCG, TGFA, DNAJC5, KRT6B, PPP2CA, CWH43, KRT15, PRRG4, HMGCR, RAB22A, OTUB1, PAX9, HMGCS1,
RAET1G, TOLLIP, CIMAP2, ATG9B, SPRR2D, NAA20, MAL, GSDMC, RARG, ABHD17C, SCRIB, FAM25A, EFNB3, TP53AIP1, GPSM2, IL36A, PTPN5, TCF20, ZBTB7C, FBXL16, SDC1, EPHA2, SLC7A1, SACK1B, THOC3,
IL36R, LINC02560, DCTN1-AS1, MAPK6, SOWAHC, SP9, CLIC3, PGLYRP4, TP63, FBXO27, GNAL, PITPNA, ARF5, STRN, SPNS2, JAKMIP1, IL20RB, PIK3R2, SPINT1, GSTP1, KLK7, PITX1, WNT7B, BCR, OTOP1
